Organism: Schizosaccharomyces pombe
Source: Gene Ontology annotations
Aspect: biological process
Evidence codes: IBA biological aspect of ancestor

Genes annotated directly (1):
- atd2 (aldehyde dehydrogenase): involved in, IBA

Further genes annotated to more specific terms (1):
SPOM_SPAC1002.07C

GO term: polyamine catabolic process
The chemical reactions and pathways resulting in the breakdown of polyamines, any organic compound containing two or more amino groups.
Identifier: GO:0006598
Synonyms: polyamine breakdown; polyamine catabolism; polyamine degradation
Parent terms: is a polyamine metabolic process; is a biogenic amine catabolic process
Child terms with annotated genes: putrescine catabolic process (1)
